Organism: Homo sapiens
Source: Harmonizome
Anatomical structure and cell type biomarker annotations from the HuBMAP ASCT+B tables, augmented with RNA-seq coexpression data from ARCHS4

Large intestine_CT1_venule endothelium: CD34, CD36, CD93, PECAM1
Brain_CT2_URL 312: ALB, FGA, GC, SERPINA4, TTR
Brain_CT2_CGE 293: HS3ST3A1, IQGAP2
Small intestine_CT1_endoethlial: CD34, CD36, NOVA2, PECAM1, SOX17
Brain_CT2_LLC 274: FBN2
Large intestine_CT1_neuroendocrine: INSL5, INSM1
Brain_CT2_MGE 254: ADAMTS20, FBN2, NPAS1
Brain_CT2_Splat 360: LEF1, NDST4, OTX2
Knee_CT2_Fibrocartilage Chondrocyte 1: COL1A2, COL3A1, MSMP
Brain_CT2_DLCT6b 102: ADAMTSL1, CDH11, COL5A2, FBN1, FBXL7
Brain_CT2_Thex 455: FSHR
Small intestine_CT1_enterocyte: BEST4, CA7, HES1, NEURL1
Spleen_CT1_Monocyte: CD14, FCGR1A, FCN1, HK3, TLR8, VCAN
Brain_CT2_Midi 440: MYO3B
Brain_CT2_Midi 442: CASR, NPSR1, TSPAN12
Brain_CT2_Splat 362: FSTL5, LUZP2, PREX2, PTPRK
Small intestine_CT1_DC: IL3RA
Eye_CT2_limbal stem cell: CKAP4
Brain_CT2_CBI 303: AMOTL2, CAP2, DDAH1, ENAH, LYPD6
Brain_CT2_LLC 273: CHST9, FBN2, LRP2
Brain_CT2_LRL 319: FAM114A1, FKBP9, PARVA, PPIC, SRPX2
Brain_CT2_Astro 56: GPC5, TNC
Brain_CT2_Midi 435: LTBP1, NPSR1, TRPC7
Fallopian tube_CT1_monocyte: CD300LF, FCER1G, LYZ, MNDA, TYROBP
Brain_CT2_Astro 62: APOE, TNC
Brain_CT2_Amex 157: LAMA3, TG
Brain_CT2_Splat 238: IL1RAPL2, ST18
Brain_CT2_EMSN 231: LMNTD1, NPFFR2, PCDH11Y, RXFP1, TLL1, VWC2L
Brain_CT2_Splat 344: DOCK8, EBF3
Brain_CT2_Splat 364: NDST4, TFAP2D

Collection: HuBMAP ASCT+B Augmented with RNA-seq Coexpression
